Gene list: PMC10229128-elife-82617-supp2.xlsx-IFNG 1 5H STAT1 Platanitis-ALT ID STAT1
Species: Homo sapiens
Database: Enrichr library Rummagene transcription factors
Study: PMC10229128
Set type: gene sets mined from supplementary tables of open-access papers
Resource: https://rummagene.com/

Genes (216):
ATF4, ATF7, BACH2, BATF3, BHLHE40, BHLHE41, BORCS8-MEF2B, CDX2, CEBPA, CEBPB, CEBPD, CEBPE, CEBPG, CLOCK, CREB1, CREB3, CREB3L1, CTCF, CTCFL, DBP, DLX6, E2F6, EGR1, EGR2, EGR3,
EGR4, EHF, ELF1, ELF3, ELF4, ELF5, ELK1, ELK3, ELK4, ERF, ERG, ESR1, ESR2, ESRRB, ETS1, ETV1, ETV2, ETV3, ETV4, ETV5, ETV6, FEV, FLI1, FOS, FOSL1,
FOSL2, FOXA1, FOXB1, FOXC1, FOXC2, FOXD1, FOXD2, FOXF2, FOXG1, FOXI1, FOXK1, FOXK2, FOXL1, FOXO4, FOXO6, FOXP1, FOXP2, FOXP3, GLI2, GSX2, HES7, HEY1, HEY2, HIF1A, HINFP,
HLF, HMBOX1, HNF1A, HNF1B, HOXA13, HOXB13, HOXD11, HOXD13, HSF1, HSF2, HSF4, IRF1, IRF2, IRF3, IRF4, IRF5, IRF7, IRF8, IRF9, JDP2, JUN, JUNB, JUND, KLF13, KLF14,
KLF16, KLF4, KLF5, KLF9, LEF1, LHX6, LIN54, LMX1A, LMX1B, MAFF, MAFG, MAFK, MAX, MEF2A, MEF2B, MEF2C, MEF2D, MEOX1, MEOX2, MITF, MLX, MLXIPL, MNT, MNX1, MXI1,
MYCN, MZF1, NEUROD1, NFE2, NFIC, NFYA, NFYB, NKX6-1, NKX6-2, NR1H4, NR2C2, NR2F1, NR2F2, NR4A2, NRF1, NRL, ONECUT1, ONECUT2, ONECUT3, PAX3, PAX5, PBX1, PHOX2A, POU1F1, POU2F1,
POU2F2, POU3F1, POU3F2, POU3F3, POU3F4, POU4F1, POU4F2, POU4F3, POU5F1, POU5F1B, POU6F1, POU6F2, PRDM1, PROP1, RARA, RAX, RBPJ, RELA, RFX2, RFX3, RFX4, RFX5, RORA, RREB1, RUNX1,
RUNX2, RUNX3, RXRB, RXRG, SIX2, SP1, SP2, SP3, SP4, SP8, SPDEF, SPI1, SPIB, SPIC, SREBF1, SRY, STAT1, STAT3, TBXT, TEF, TFDP1, TFDP3, TFE3, TFEB, TFEC,
USF1, USF2, VAX1, VAX2, VDR, XBP1, ZBTB33, ZBTB7A, ZBTB7C, ZNF143, ZNF24, ZNF263, ZNF354C, ZNF384, ZNF740, ZSCAN4
